# regulation of extracellular matrix disassembly

Organism: Sus scrofa
Source: Gene Ontology annotations
Aspect: biological process
Evidence codes: IEA electronic annotation

Any process that modulates the rate, frequency or extent of extracellular matrix disassembly. Extracellular matrix disassembly is a process that results in the breakdown of the extracellular matrix.

Genes annotated directly (3):
- DDR1 (discoidin domain receptor tyrosine kinase 1): involved in, IEA
- FGFR4 (fibroblast growth factor receptor 4): involved in, IEA
- DDR2 (discoidin domain receptor tyrosine kinase 2): involved in, IEA

Further genes annotated to more specific terms (8):
DPP4 FAP GDPD2 IL6 MELTF PDPN PLAUR RECK

Identifier: GO:0010715
Synonyms: regulation of extracellular matrix breakdown; regulation of extracellular matrix degradation
Parent terms: is a regulation of extracellular matrix organization
Regulates: regulates extracellular matrix disassembly
Child terms with annotated genes: negative regulation of extracellular matrix disassembly (4); positive regulation of extracellular matrix disassembly (5)
